Relations of Homo sapiens RHOJ in curated interaction databases, through Pathway Commons

RHOJ interacts with AAAS (BioGRID) [PMID 31871319]; AARSD1 (IntAct/BioGRID) [PMID 26186194, 28514442, 33961781]; ABCB7 (BioGRID) [PMID 31871319]; ABCC1 (BioGRID) [PMID 31871319]; ABCC5 (BioGRID) [PMID 31871319]; ABCE1 (BioGRID) [PMID 31871319]; ABL2 (BioGRID) [PMID 31871319]; ACVR1 (BIND/HPRD) [PMID 15761153]; ACVR1B (BioGRID) [PMID 31871319]; ADAM9 (BioGRID) [PMID 31871319]; ADAMTSL4 (IntAct/BioGRID) [PMID 25416956]; ADCY9 (BioGRID) [PMID 31871319]; ADD1 (BioGRID) [PMID 31871319]; ADD2 (BioGRID) [PMID 31871319]; ADD3 (BioGRID) [PMID 31871319]; ADGRE5 (BioGRID) [PMID 31871319]; ADGRG6 (BioGRID) [PMID 31871319]; ADGRL1 (BioGRID) [PMID 31871319]; ADGRL2 (BioGRID) [PMID 31871319]; AFG3L2 (BioGRID) [PMID 31871319]; AGFG1 (BioGRID) [PMID 31871319]; AHCYL1 (BioGRID) [PMID 31871319]; AKAP12 (BioGRID) [PMID 31871319]; AMIGO2 (BioGRID) [PMID 31871319]; ANKRD26 (BioGRID) [PMID 31871319].
RHOJ interacts with ANTXR1 (BioGRID) [PMID 31871319]; AP2M1 (BioGRID) [PMID 31871319]; ARFGEF2 (BioGRID) [PMID 31871319]; ARFGEF3 (BioGRID) [PMID 31871319]; ARHGAP1 (BioGRID) [PMID 31871319]; ARHGAP21 (BioGRID) [PMID 31871319]; ARHGAP32 (BioGRID) [PMID 31871319]; ARHGAP35 (BioGRID) [PMID 31871319]; ARHGAP5 (BioGRID) [PMID 31871319]; ARHGEF6 (BioGRID) [PMID 31871319]; ARHGEF7 (BioGRID) [PMID 31871319]; ARL13B (BioGRID) [PMID 31871319]; ARL8B (BioGRID) [PMID 31871319]; ATAD3A (BioGRID) [PMID 31871319]; ATN1 (IntAct) [PMID 32814053]; ATP11A (BioGRID) [PMID 31871319]; ATP13A3 (BioGRID) [PMID 31871319]; ATP1A1 (BioGRID) [PMID 31871319]; ATP1B1 (BioGRID) [PMID 31871319]; ATP1B3 (BioGRID) [PMID 31871319]; ATP2B1 (BioGRID) [PMID 31871319]; ATP2C1 (BioGRID) [PMID 31871319]; ATP5F1C (BioGRID) [PMID 31871319]; ATP5MG (BioGRID) [PMID 31871319]; ATP6V0A1 (BioGRID) [PMID 31871319].
RHOJ interacts with ATP6V0C (BioGRID) [PMID 31871319]; AUP1 (BioGRID) [PMID 31871319]; AURKA (BioGRID) [PMID 31871319]; B2M (BioGRID) [PMID 31871319]; BAIAP2 (BioGRID) [PMID 31871319]; BAIAP2L1 (BioGRID) [PMID 31871319]; BASP1 (BioGRID) [PMID 31871319]; BHLHE40 (IntAct/BioGRID) [PMID 25416956]; BLTP1 (BioGRID) [PMID 31871319]; BLZF1 (IntAct/BioGRID) [PMID 25416956]; BMPR1A (BioGRID) [PMID 31871319]; BMPR1B (BIND/HPRD) [PMID 15761153]; BMPR2 (BioGRID) [PMID 31871319]; BRSK2 (BioGRID) [PMID 31871319]; BSG (BioGRID) [PMID 31871319]; BZW1 (BioGRID) [PMID 31871319]; C1orf226 (BioGRID) [PMID 31871319]; C2CD2 (BioGRID) [PMID 31871319]; C2CD5 (BioGRID) [PMID 31871319]; CABLES1 (BioGRID) [PMID 31871319]; CACHD1 (BioGRID) [PMID 31871319]; CANX (BioGRID) [PMID 31871319]; CARMIL1 (BioGRID) [PMID 31871319]; CASK (BioGRID) [PMID 31871319]; CASKIN2 (BioGRID) [PMID 31871319].
RHOJ interacts with CAV1 (BioGRID) [PMID 31871319]; CAVIN1 (BioGRID) [PMID 31871319]; CBARP (BioGRID) [PMID 31871319]; CC2D1A (BioGRID) [PMID 31871319]; CCDC8 (BioGRID) [PMID 31871319]; CCDC88A (BioGRID) [PMID 31871319]; CD44 (BioGRID) [PMID 31871319]; CD99 (BioGRID) [PMID 31871319]; CDC42 (BioGRID/HPRD) [PMID 10967094, 31871319]; CDC42BPA (BioGRID) [PMID 31871319]; CDC42BPB (BioGRID) [PMID 31871319]; CDC42EP1 (IntAct/BioGRID) [PMID 25416956, 31871319]; CDC42EP4 (BioGRID) [PMID 31871319]; CDC42SE2 (BioGRID) [PMID 31871319]; CDCA3 (BioGRID) [PMID 31871319]; CDH2 (BioGRID) [PMID 31871319]; CDK5 (BioGRID) [PMID 31871319]; CDKN2A (BioGRID) [PMID 31871319]; CEMIP2 (BioGRID) [PMID 31871319]; CEP55 (BioGRID) [PMID 31871319]; CEP89 (BioGRID) [PMID 31871319]; CERK (BioGRID) [PMID 31871319]; CHCHD3 (BioGRID) [PMID 31871319]; CKAP4 (BioGRID) [PMID 31871319]; CLCN7 (BioGRID) [PMID 31871319].
RHOJ interacts with CLN6 (BioGRID) [PMID 31871319]; CLTC (BioGRID) [PMID 31871319]; CMIP (BioGRID) [PMID 31871319]; CMPK1 (BioGRID) [PMID 31871319]; CNIH4 (BioGRID) [PMID 31871319]; CNNM3 (BioGRID) [PMID 31871319]; CNP (BioGRID) [PMID 31871319]; COBL (BioGRID) [PMID 31871319]; COPS8 (HPRD) [PMID 15304341]; CPNE8 (BioGRID) [PMID 31871319]; CRYAA (IntAct) [PMID 32814053]; CSE1L (BioGRID) [PMID 31871319]; CSNK1D (BioGRID) [PMID 26186194]; CSNK1G2 (BioGRID) [PMID 31871319]; CTDSP1 (BioGRID) [PMID 31871319]; CTNNA1 (BioGRID) [PMID 31871319]; CTNNB1 (BioGRID) [PMID 31871319]; CUL1 (BioGRID) [PMID 31871319]; CUL7 (BioGRID) [PMID 31871319]; CXADR (BioGRID) [PMID 31871319]; CXCR4 (BioGRID) [PMID 31871319]; CYFIP1 (BioGRID) [PMID 31871319]; DAAM1 (BioGRID) [PMID 31871319]; DAB2IP (BioGRID) [PMID 31871319]; DAG1 (BioGRID) [PMID 31871319].
RHOJ interacts with DCBLD1 (BioGRID) [PMID 31871319]; DDX18 (BioGRID) [PMID 31871319]; DDX27 (BioGRID) [PMID 31871319]; DDX47 (BioGRID) [PMID 31871319]; DDX52 (BioGRID) [PMID 31871319]; DDX56 (BioGRID) [PMID 31871319]; DENND6A (BioGRID) [PMID 31871319]; DEPDC1B (BioGRID) [PMID 31871319]; DERL1 (BioGRID) [PMID 31871319]; DHCR7 (BioGRID) [PMID 31871319]; DHRS7B (BioGRID) [PMID 31871319]; DHX30 (BioGRID) [PMID 31871319]; DHX37 (BioGRID) [PMID 31871319]; DIAPH2 (BioGRID) [PMID 31871319]; DIAPH3 (BioGRID) [PMID 31871319]; DIP2A (BioGRID) [PMID 31871319]; DIP2B (BioGRID) [PMID 31871319]; DLG1 (BioGRID) [PMID 31871319]; DLG5 (BioGRID) [PMID 31871319]; DOCK11 (BioGRID) [PMID 31871319]; DOCK9 (BioGRID) [PMID 31871319]; DPM1 (BioGRID) [PMID 31871319]; DRG2 (BioGRID) [PMID 31871319]; DSC2 (BioGRID) [PMID 31871319]; DSC3 (BioGRID) [PMID 31871319].
RHOJ interacts with DSG2 (BioGRID) [PMID 31871319]; DVL3 (BioGRID) [PMID 31871319]; EFNB1 (BioGRID) [PMID 31871319]; EFNB2 (BioGRID) [PMID 31871319]; EFR3A (BioGRID) [PMID 31871319]; EFR3B (BioGRID) [PMID 31871319]; EGFR (BioGRID) [PMID 31871319]; EHBP1 (BioGRID) [PMID 31871319]; EHD1 (BioGRID) [PMID 31871319]; EHD2 (BioGRID) [PMID 31871319]; EHD4 (BioGRID) [PMID 31871319]; EHMT2 (HPRD) [PMID 15710388]; EIF5B (BioGRID) [PMID 26186194]; EMC1 (BioGRID) [PMID 31871319]; EPB41L1 (BioGRID) [PMID 31871319]; EPB41L3 (BioGRID) [PMID 31871319]; EPB41L5 (BioGRID) [PMID 31871319]; EPHA2 (BioGRID) [PMID 31871319]; EPHA7 (BioGRID) [PMID 31871319]; EPHB4 (BioGRID) [PMID 31871319]; ERAL1 (BioGRID) [PMID 31871319]; ERBB2 (BioGRID) [PMID 31871319]; ERBIN (BioGRID) [PMID 31871319]; ESYT1 (BioGRID) [PMID 31871319]; ESYT2 (BioGRID) [PMID 31871319].
RHOJ interacts with ETF1 (BioGRID) [PMID 31871319]; EXOC3 (BioGRID) [PMID 31871319]; FADS1 (BioGRID) [PMID 31871319]; FAM131B (BioGRID) [PMID 31871319]; FAM135A (BioGRID) [PMID 31871319]; FAM171A1 (BioGRID) [PMID 31871319]; FAM171A2 (BioGRID) [PMID 31871319]; FAM171B (BioGRID) [PMID 31871319]; FAM177A1 (IntAct/BioGRID) [PMID 26186194, 28514442, 33961781]; FAM83B (BioGRID) [PMID 31871319]; FARP1 (BioGRID) [PMID 31871319]; FASTKD2 (BioGRID) [PMID 31871319]; FAT1 (BioGRID) [PMID 31871319]; FCHO2 (BioGRID) [PMID 31871319]; FERMT2 (BioGRID) [PMID 31871319]; FHOD1 (BioGRID) [PMID 18786395]; FLOT1 (BioGRID) [PMID 31871319]; FLOT2 (BioGRID) [PMID 31871319]; FLRT2 (BioGRID) [PMID 31871319]; FLVCR1 (BioGRID) [PMID 31871319]; FMNL1 (BioGRID) [PMID 31871319]; FNBP1 (BioGRID) [PMID 31871319]; FNBP1L (BioGRID) [PMID 31871319]; FRS2 (BioGRID) [PMID 31871319]; GAB1 (BioGRID) [PMID 31871319].
RHOJ interacts with GANAB (BioGRID) [PMID 31871319]; GCDH (BioGRID) [PMID 31871319]; GFOD1 (BioGRID) [PMID 31871319]; GIT1 (BioGRID) [PMID 31871319]; GIT2 (BioGRID) [PMID 31871319]; GJA1 (BioGRID) [PMID 31871319]; GLS (BioGRID) [PMID 31871319]; GLUL (IntAct) [PMID 30158707]; GNA11 (BioGRID) [PMID 31871319]; GNAI2 (BioGRID) [PMID 31871319]; GNAI3 (BioGRID) [PMID 31871319]; GNAS (BioGRID) [PMID 31871319]; GNB4 (BioGRID) [PMID 31871319]; GOLGA2 (IntAct/BioGRID) [PMID 32296183]; GPRC5A (BioGRID) [PMID 31871319]; GPRIN1 (BioGRID) [PMID 31871319]; GRWD1 (BioGRID) [PMID 31871319]; HGS (BioGRID) [PMID 31871319]; HLA-A (BioGRID) [PMID 31871319]; HLA-B (BioGRID) [PMID 31871319]; HLA-C (BioGRID) [PMID 31871319]; HSD17B10 (BioGRID) [PMID 31871319]; HSPA6 (BioGRID) [PMID 31871319]; IFNGR1 (BioGRID) [PMID 31871319]; IGF2R (BioGRID) [PMID 31871319].
RHOJ interacts with IGSF3 (BioGRID) [PMID 31871319]; IL4R (BioGRID) [PMID 31871319]; IL6ST (BioGRID) [PMID 31871319]; ILK (BioGRID) [PMID 31871319]; IMMT (BioGRID) [PMID 31871319]; IQGAP1 (BioGRID) [PMID 31871319]; IQGAP2 (BioGRID) [PMID 31871319]; IQGAP3 (BioGRID) [PMID 31871319]; IRS4 (BioGRID) [PMID 31871319]; ITCH (BioGRID) [PMID 31871319]; ITGA1 (BioGRID) [PMID 31871319]; ITGA5 (BioGRID) [PMID 31871319]; ITGA6 (BioGRID) [PMID 31871319]; ITGAV (BioGRID) [PMID 31871319]; ITGB1 (BioGRID) [PMID 31871319]; ITGB5 (BioGRID) [PMID 31871319]; ITM2B (BioGRID) [PMID 31871319]; ITM2C (BioGRID) [PMID 31871319]; JAG1 (BioGRID) [PMID 31871319]; JAK1 (BioGRID) [PMID 31871319]; JPH1 (BioGRID) [PMID 31871319]; JUP (BioGRID) [PMID 31871319]; KCNJ12 (BioGRID) [PMID 31871319]; KDELR1 (BioGRID) [PMID 31871319]; KIDINS220 (BioGRID) [PMID 31871319].
RHOJ interacts with KIF14 (BioGRID) [PMID 31871319]; KIRREL1 (BioGRID) [PMID 31871319]; KNOP1 (BioGRID) [PMID 31871319]; KRIT1 (BioGRID) [PMID 31871319]; LAMTOR1 (BioGRID) [PMID 31871319]; LBR (BioGRID) [PMID 31871319]; LEMD3 (BioGRID) [PMID 31871319]; LGR4 (BioGRID) [PMID 31871319]; LLGL1 (BioGRID) [PMID 31871319]; LMAN1 (BioGRID) [PMID 31871319]; LMNB2 (BioGRID) [PMID 31871319]; LNPEP (BioGRID) [PMID 31871319]; LONP1 (BioGRID) [PMID 31871319]; LPCAT1 (BioGRID) [PMID 31871319]; LRP10 (BioGRID) [PMID 31871319]; LRP5 (BioGRID) [PMID 31871319]; LRP6 (BioGRID) [PMID 31871319]; LRRC8A (BioGRID) [PMID 31871319]; LSR (BioGRID) [PMID 31871319]; LTBR (BioGRID) [PMID 31871319]; LYN (BioGRID) [PMID 31871319]; MACF1 (BioGRID) [PMID 31871319]; MAP4K4 (BioGRID) [PMID 31871319]; MAPKAP1 (BioGRID) [PMID 31871319]; MARCKS (BioGRID) [PMID 31871319].
RHOJ interacts with MARK2 (BioGRID) [PMID 31871319]; MARK3 (BioGRID) [PMID 31871319]; MARVELD2 (BioGRID) [PMID 31871319]; MBOAT7 (BioGRID) [PMID 31871319]; MCAM (BioGRID) [PMID 31871319]; MCU (BioGRID) [PMID 31871319]; MDN1 (BioGRID) [PMID 31871319]; MEOX2 (IntAct/BioGRID) [PMID 25416956]; MET (BioGRID) [PMID 31871319]; MFAP3 (BioGRID) [PMID 31871319]; MFSD6 (BioGRID) [PMID 31871319]; MICAL3 (BioGRID) [PMID 31871319]; MICALL1 (BioGRID) [PMID 31871319]; MINK1 (BioGRID) [PMID 31871319]; MMS19 (BioGRID) [PMID 31871319]; MPP7 (BioGRID) [PMID 31871319]; MPZL1 (BioGRID) [PMID 31871319]; MRPL16 (BioGRID) [PMID 31871319]; MRPS5 (BioGRID) [PMID 31871319]; MRTO4 (BioGRID) [PMID 31871319]; MT-ND1 (BioGRID) [PMID 31871319]; MTG1 (BioGRID) [PMID 31871319]; MTMR1 (BioGRID) [PMID 31871319]; MTOR (BioGRID) [PMID 31871319]; MTPAP (BioGRID) [PMID 31871319].
RHOJ interacts with MUC13 (BioGRID) [PMID 31871319]; MYO1D (BioGRID) [PMID 31871319]; MYO1E (BioGRID) [PMID 31871319]; MYOF (BioGRID) [PMID 31871319]; NCLN (BioGRID) [PMID 31871319]; NDC1 (BioGRID) [PMID 31871319]; NDRG1 (BioGRID) [PMID 31871319]; NDUFS1 (BioGRID) [PMID 31871319]; NECTIN2 (BioGRID) [PMID 31871319]; NECTIN3 (BioGRID) [PMID 31871319]; NEDD4L (BioGRID) [PMID 31871319]; NEDD8 (BioGRID) [PMID 31871319]; NEO1 (BioGRID) [PMID 31871319]; NF1 (BioGRID) [PMID 31871319]; NF2 (BioGRID) [PMID 31871319]; NHSL3 (BioGRID) [PMID 31871319]; NIBAN2 (BioGRID) [PMID 31871319]; NIPSNAP1 (BioGRID) [PMID 31871319]; NIPSNAP2 (BioGRID) [PMID 31871319]; NISCH (BioGRID) [PMID 31871319]; NMD3 (BioGRID) [PMID 31871319]; NOC3L (BioGRID) [PMID 31871319]; NOS1AP (BioGRID) [PMID 31871319]; NOTCH1 (BioGRID) [PMID 31871319]; NOTCH2 (BioGRID) [PMID 31871319].
RHOJ interacts with NPHP4 (BioGRID) [PMID 31871319]; NSDHL (BioGRID) [PMID 31871319]; NSF (BioGRID) [PMID 31871319]; NT5DC2 (BioGRID) [PMID 31871319]; NUMB (BioGRID) [PMID 31871319]; NUMBL (BioGRID) [PMID 31871319]; NUP205 (BioGRID) [PMID 31871319]; NUS1 (BioGRID) [PMID 31871319]; OBSL1 (BioGRID) [PMID 31871319]; OCLN (BioGRID) [PMID 31871319]; OCRL (BioGRID) [PMID 31871319]; OLR1 (BioGRID) [PMID 31871319]; OSBPL3 (BioGRID) [PMID 31871319]; OSBPL8 (BioGRID) [PMID 31871319]; OSMR (BioGRID) [PMID 31871319]; PACSIN2 (BioGRID) [PMID 31871319]; PACSIN3 (BioGRID) [PMID 31871319]; PAK1 (IntAct/BioGRID/HPRD) [PMID 10967094, 14521508, 28514442, 31871319, 32814053, 33961781]; PAK2 (IntAct/BioGRID) [PMID 25416956, 26186194, 28514442, 31871319, 32296183, 33961781]; PAK3 (IntAct/BioGRID) [PMID 32296183]; PAK4 (BioGRID) [PMID 31871319]; PAK5 (IntAct/BioGRID) [PMID 32296183]; PAK6 (IntAct/BioGRID) [PMID 25416956, 31515488]; PALM (BioGRID) [PMID 31871319]; PALM2AKAP2 (BioGRID) [PMID 31871319].
RHOJ interacts with PANX1 (BioGRID) [PMID 31871319]; PARD3 (BioGRID) [PMID 31871319]; PARD6B (IntAct/BioGRID) [PMID 25416956, 26186194, 28514442, 31871319, 32296183, 33961781]; PARD6G (IntAct/BioGRID) [PMID 28514442, 31871319, 33961781]; PCDH17 (BioGRID) [PMID 31871319]; PCDH7 (BioGRID) [PMID 31871319]; PCNX3 (BioGRID) [PMID 31871319]; PDE8A (BioGRID) [PMID 31871319]; PDHB (BioGRID) [PMID 31871319]; PDZD11 (BioGRID) [PMID 31871319]; PDZD8 (BioGRID) [PMID 31871319]; PEAK1 (BioGRID) [PMID 31871319]; PFKM (BioGRID) [PMID 31871319]; PHACTR4 (BioGRID) [PMID 31871319]; PHB1 (BioGRID) [PMID 31871319]; PHLDB2 (BioGRID) [PMID 31871319]; PI4KA (BioGRID) [PMID 31871319]; PICALM (BioGRID) [PMID 31871319]; PIGT (BioGRID) [PMID 31871319]; PIK3R1 (BioGRID) [PMID 31871319]; PIK3R2 (BioGRID) [PMID 31871319]; PIP5K1A (BioGRID) [PMID 31871319]; PIP5K1C (BioGRID) [PMID 31871319]; PKHD1 (BioGRID) [PMID 31871319]; PKN2 (BioGRID) [PMID 31871319].
RHOJ interacts with PKP2 (BioGRID) [PMID 31871319]; PKP4 (BioGRID) [PMID 31871319]; PLCB4 (BioGRID) [PMID 31871319]; PLEKHA1 (BioGRID) [PMID 31871319]; PLEKHA5 (BioGRID) [PMID 31871319]; PLEKHG3 (BioGRID) [PMID 31871319]; PLOD2 (BioGRID) [PMID 31871319]; PLXNA1 (BioGRID) [PMID 31871319]; PLXNB2 (BioGRID) [PMID 31871319]; PODXL (BioGRID) [PMID 31871319]; POLRMT (BioGRID) [PMID 31871319]; PPFIA1 (BioGRID) [PMID 31871319]; PPFIBP1 (BioGRID) [PMID 31871319]; PPIA (BioGRID) [PMID 31871319]; PPP1R9A (BioGRID) [PMID 31871319]; PRKACA (BioGRID) [PMID 31871319]; PRKAR2A (BioGRID) [PMID 31871319]; PRKCI (IntAct/BioGRID) [PMID 26186194, 28514442, 31871319, 33961781]; PRORP (BioGRID) [PMID 31871319]; PRR5 (BioGRID) [PMID 31871319]; PSD3 (BioGRID) [PMID 31871319]; PSMD1 (BioGRID) [PMID 31871319]; PTDSS1 (BioGRID) [PMID 31871319]; PTGES3L-AARSD1 (IntAct/BioGRID) [PMID 26186194, 28514442, 33961781]; PTK7 (BioGRID) [PMID 31871319].
RHOJ interacts with PTPN13 (BioGRID) [PMID 31871319]; PTPN14 (BioGRID) [PMID 31871319]; PTPRF (BioGRID) [PMID 31871319]; PTPRJ (BioGRID) [PMID 31871319]; PTPRK (BioGRID) [PMID 31871319]; PTPRS (BioGRID) [PMID 31871319]; PTRH2 (BioGRID) [PMID 31871319]; PUS1 (BioGRID) [PMID 31871319]; RAB11B (BioGRID) [PMID 31871319]; RAB11FIP1 (BioGRID) [PMID 31871319]; RAB11FIP5 (BioGRID) [PMID 31871319]; RAB18 (BioGRID) [PMID 31871319]; RAB1A (BioGRID) [PMID 31871319]; RAB23 (BioGRID) [PMID 31871319]; RAB2A (BioGRID) [PMID 31871319]; RAB32 (BioGRID) [PMID 31871319]; RAB35 (BioGRID) [PMID 31871319]; RAB5C (BioGRID) [PMID 31871319]; RAB7A (BioGRID) [PMID 31871319]; RAB8A (BioGRID) [PMID 31871319]; RAB9A (BioGRID) [PMID 31871319]; RAI14 (BioGRID) [PMID 31871319]; RALA (BioGRID) [PMID 31871319]; RALGAPA1 (BioGRID) [PMID 31871319]; RALGAPA2 (BioGRID) [PMID 31871319].
RHOJ interacts with RALGAPB (BioGRID) [PMID 31871319]; RAP1B (BioGRID) [PMID 31871319]; RARS2 (BioGRID) [PMID 31871319]; RASA3 (BioGRID) [PMID 31871319]; RASAL2 (BioGRID) [PMID 31871319]; RBM15 (BioGRID) [PMID 31871319]; RBM28 (BioGRID) [PMID 31871319]; RDH11 (BioGRID) [PMID 31871319]; RELL1 (BioGRID) [PMID 31871319]; RELT (BioGRID) [PMID 31871319]; RHOA (BioGRID) [PMID 31871319]; RICTOR (BioGRID) [PMID 31871319]; ROBO1 (BioGRID) [PMID 31871319]; ROCK1 (BioGRID) [PMID 31871319]; ROCK2 (BioGRID) [PMID 31871319]; ROR2 (BioGRID) [PMID 31871319]; RPL13A (BioGRID) [PMID 31871319]; RPL34 (BioGRID) [PMID 31871319]; RPL36AL (BioGRID) [PMID 31871319]; RPN1 (BioGRID) [PMID 31871319]; RPS12 (BioGRID) [PMID 31871319]; RPS13 (BioGRID) [PMID 31871319]; RPS6KA3 (BioGRID) [PMID 31871319]; RPUSD3 (BioGRID) [PMID 31871319]; RRAS2 (BioGRID) [PMID 31871319].
RHOJ interacts with RSL1D1 (BioGRID) [PMID 31871319]; SBF1 (BioGRID) [PMID 31871319]; SCAMP1 (BioGRID) [PMID 31871319]; SCAMP3 (BioGRID) [PMID 31871319]; SCARB1 (BioGRID) [PMID 31871319]; SCRIB (BioGRID) [PMID 31871319]; SCYL2 (BioGRID) [PMID 31871319]; SDCBP (BioGRID) [PMID 31871319]; SDR39U1 (BioGRID) [PMID 31871319]; SEC22B (BioGRID) [PMID 31871319]; SENP1 (BioGRID) [PMID 31871319]; SEPTIN10 (BioGRID) [PMID 31871319]; SFXN1 (BioGRID) [PMID 31871319]; SFXN3 (BioGRID) [PMID 31871319]; SGCE (BioGRID) [PMID 31871319]; SH3BP4 (BioGRID) [PMID 31871319]; SHB (BioGRID) [PMID 31871319]; SHKBP1 (BioGRID) [PMID 31871319]; SLC11A2 (BioGRID) [PMID 31871319]; SLC12A2 (BioGRID) [PMID 31871319]; SLC12A4 (BioGRID) [PMID 31871319]; SLC12A7 (BioGRID) [PMID 31871319]; SLC16A1 (BioGRID) [PMID 31871319]; SLC16A3 (BioGRID) [PMID 31871319]; SLC16A7 (BioGRID) [PMID 31871319].
RHOJ interacts with SLC19A1 (BioGRID) [PMID 31871319]; SLC1A3 (BioGRID) [PMID 31871319]; SLC1A5 (BioGRID) [PMID 31871319]; SLC20A2 (BioGRID) [PMID 31871319]; SLC25A1 (BioGRID) [PMID 31871319]; SLC25A11 (BioGRID) [PMID 31871319]; SLC25A3 (BioGRID) [PMID 31871319]; SLC25A32 (BioGRID) [PMID 31871319]; SLC26A6 (BioGRID) [PMID 31871319]; SLC29A1 (BioGRID) [PMID 31871319]; SLC2A1 (BioGRID) [PMID 31871319]; SLC2A14 (BioGRID) [PMID 31871319]; SLC30A1 (BioGRID) [PMID 31871319]; SLC35B2 (BioGRID) [PMID 31871319]; SLC38A1 (BioGRID) [PMID 31871319]; SLC38A2 (BioGRID) [PMID 31871319]; SLC38A5 (BioGRID) [PMID 31871319]; SLC39A10 (BioGRID) [PMID 31871319]; SLC39A14 (BioGRID) [PMID 31871319]; SLC39A6 (BioGRID) [PMID 31871319]; SLC39A7 (BioGRID) [PMID 31871319]; SLC3A2 (BioGRID) [PMID 31871319]; SLC4A2 (BioGRID) [PMID 31871319]; SLC4A7 (BioGRID) [PMID 31871319]; SLC6A15 (BioGRID) [PMID 31871319].
RHOJ interacts with SLC6A6 (BioGRID) [PMID 31871319]; SLC6A8 (BioGRID) [PMID 31871319]; SLC7A1 (BioGRID) [PMID 31871319]; SLC7A11 (BioGRID) [PMID 31871319]; SLC7A2 (BioGRID) [PMID 31871319]; SLC7A5 (BioGRID) [PMID 31871319]; SLC7A6 (BioGRID) [PMID 31871319]; SLC9A1 (BioGRID) [PMID 31871319]; SLCO3A1 (BioGRID) [PMID 31871319]; SLCO4A1 (BioGRID) [PMID 31871319]; SLITRK4 (BioGRID) [PMID 31871319]; SLITRK5 (BioGRID) [PMID 31871319]; SMAD2 (BIND/HPRD) [PMID 15761153]; SMAD4 (BIND/HPRD) [PMID 15761153]; SMCR8 (BioGRID) [PMID 31871319]; SNAP23 (BioGRID) [PMID 31871319]; SNAP29 (BioGRID) [PMID 31871319]; SNAP47 (BioGRID) [PMID 31871319]; SNRPN (BioGRID) [PMID 31871319]; SNTB1 (BioGRID) [PMID 31871319]; SNTB2 (BioGRID) [PMID 31871319]; SNX3 (BioGRID) [PMID 31871319]; SNX6 (BioGRID) [PMID 31871319]; SPECC1 (BioGRID) [PMID 31871319]; SPINT2 (BioGRID) [PMID 31871319].
RHOJ interacts with SPRED1 (IntAct) [PMID 32814053]; SPRY4 (BioGRID) [PMID 31871319]; SPTAN1 (BioGRID) [PMID 31871319]; SPTBN1 (BioGRID) [PMID 31871319]; SPTBN2 (BioGRID) [PMID 31871319]; SPTLC1 (BioGRID) [PMID 31871319]; SQSTM1 (BioGRID) [PMID 31871319]; SRP9 (BioGRID) [PMID 31871319]; SRPRB (BioGRID) [PMID 31871319]; SSX3 (IntAct/BioGRID) [PMID 25416956]; STAM (BioGRID) [PMID 31871319]; STAM2 (BioGRID) [PMID 31871319]; STEAP3 (BioGRID) [PMID 31871319]; STIM1 (BioGRID) [PMID 31871319]; STOM (BioGRID) [PMID 31871319]; STON2 (BioGRID) [PMID 31871319]; STT3A (BioGRID) [PMID 31871319]; STT3B (BioGRID) [PMID 31871319]; STX10 (BioGRID) [PMID 31871319]; STX12 (BioGRID) [PMID 31871319]; STX4 (BioGRID) [PMID 31871319]; STX6 (BioGRID) [PMID 31871319]; STX7 (BioGRID) [PMID 31871319]; STX8 (BioGRID) [PMID 31871319]; STXBP3 (BioGRID) [PMID 31871319].
RHOJ interacts with SUN1 (BioGRID) [PMID 31871319]; SUN2 (BioGRID) [PMID 31871319]; SUPT16H (BioGRID) [PMID 31871319]; SYDE1 (BioGRID) [PMID 31871319]; TAMM41 (BioGRID) [PMID 31871319]; TANC1 (BioGRID) [PMID 31871319]; TBC1D10B (BioGRID) [PMID 31871319]; TBC1D5 (BioGRID) [PMID 31871319]; TBC1D8 (BioGRID) [PMID 31871319]; TFB1M (BioGRID) [PMID 31871319]; TFRC (BioGRID) [PMID 31871319]; TGFBR1 (BIND/BioGRID/HPRD) [PMID 15761153, 31871319]; THEM6 (BioGRID) [PMID 31871319]; TIAM1 (BioGRID) [PMID 31871319]; TM9SF3 (BioGRID) [PMID 31871319]; TMEM126A (BioGRID) [PMID 31871319]; TMEM237 (BioGRID) [PMID 31871319]; TMEM41B (BioGRID) [PMID 31871319]; TMEM51 (BioGRID) [PMID 31871319]; TMEM59 (BioGRID) [PMID 31871319]; TMPO (BioGRID) [PMID 31871319]; TMTC3 (BioGRID) [PMID 31871319]; TNFRSF10A (BioGRID) [PMID 31871319]; TNFRSF10B (BioGRID) [PMID 31871319]; TNFRSF21 (BioGRID) [PMID 31871319].
RHOJ interacts with TOMM40 (BioGRID) [PMID 31871319]; TOP2B (BioGRID) [PMID 31871319]; TOR1AIP1 (BioGRID) [PMID 31871319]; TOR1AIP2 (BioGRID) [PMID 31871319]; TRAP1 (BioGRID) [PMID 31871319]; TRIP10 (IntAct/BioGRID) [PMID 25416956]; TRMT10C (BioGRID) [PMID 31871319]; TRPM7 (BioGRID) [PMID 31871319]; TUBB2A (BioGRID) [PMID 31871319]; TULP3 (BioGRID) [PMID 31871319]; UBAC2 (BioGRID) [PMID 31871319]; UBB (BioGRID) [PMID 31871319]; UGCG (BioGRID) [PMID 31871319]; UNC5B (BioGRID) [PMID 31871319]; UQCC3 (BioGRID) [PMID 31871319]; UQCRC2 (BioGRID) [PMID 31871319]; USP24 (IntAct/BioGRID) [PMID 26186194, 28514442, 33961781]; USP6NL (BioGRID) [PMID 31871319]; USP9X (BioGRID) [PMID 31871319]; UTP18 (BioGRID) [PMID 31871319]; UTP20 (BioGRID) [PMID 31871319]; UTP6 (BioGRID) [PMID 31871319]; UTRN (BioGRID) [PMID 31871319]; VAMP3 (BioGRID) [PMID 31871319]; VAMP7 (BioGRID) [PMID 31871319].
RHOJ interacts with VAMP8 (BioGRID) [PMID 31871319]; VANGL1 (BioGRID) [PMID 31871319]; VANGL2 (BioGRID) [PMID 31871319]; VAPA (BioGRID) [PMID 31871319]; VASN (BioGRID) [PMID 31871319]; VMP1 (BioGRID) [PMID 31871319]; VPS13A (BioGRID) [PMID 31871319]; VPS13C (BioGRID) [PMID 31871319]; VPS33A (BioGRID) [PMID 31871319]; VPS45 (BioGRID) [PMID 31871319]; VPS51 (BioGRID) [PMID 31871319]; VRK2 (BioGRID) [PMID 31871319]; VTI1B (BioGRID) [PMID 31871319]; WAS (IntAct/BioGRID/HPRD) [PMID 10967094, 14521508]; WASL (IntAct/BioGRID) [PMID 25416956, 31871319, 32296183]; WDR41 (BioGRID) [PMID 31871319]; WDR6 (BioGRID) [PMID 31871319]; WIPF2 (BioGRID) [PMID 31871319]; WWP2 (BioGRID) [PMID 31871319]; XPR1 (BioGRID) [PMID 31871319]; YARS1 (BioGRID) [PMID 31871319]; YES1 (BioGRID) [PMID 31871319]; YKT6 (BioGRID) [PMID 31871319]; YWHAB (BioGRID) [PMID 31871319]; YWHAE (BioGRID) [PMID 31871319].
RHOJ interacts with YWHAG (BioGRID) [PMID 31871319]; YWHAH (BioGRID) [PMID 31871319]; YWHAZ (BioGRID) [PMID 31871319]; ZC3HAV1 (BioGRID) [PMID 31871319]; ZDHHC20 (BioGRID) [PMID 31871319]; ZDHHC5 (BioGRID) [PMID 31871319]; ZDHHC8 (BioGRID) [PMID 31871319]; ZFYVE16 (BioGRID) [PMID 31871319]; ZFYVE9 (BioGRID) [PMID 31871319]; ZNF426 (IntAct/BioGRID) [PMID 32296183].